Cell type: Macrophage, Bronchiole
Species: Mus musculus
Database: CellMarker 2.0
Cell Ontology: CL:0000235
Papers: A spatially restricted fibrotic niche in pulmonary fibrosis is sustained by M-CSF/M-CSFR signalling in monocyte-derived alveolar macrophages. The European respiratory journal 2019 (PMID 31601718)
Tissue: Bronchiole
Condition: normal

Marker genes (1):
- Ccr2 (C-C motif chemokine receptor 2): review (PMID 31601718)
